Set: KLHL33
Species: Homo sapiens
Database: Enrichr library BioPlex 2017
Set type: proteins that physically interact with the named protein or belong to its complex
Resource: http://bioplex.hms.harvard.edu/

Genes (12):
CCT2 CCT3 CCT4 CCT5 CCT6A CCT6B CCT7 CCT8 HSPD1 TCP1 TUBA4A TUBB1
